Organism: Homo sapiens
Source: ChEA3 tissue library, cervix
Content: genes co-expressed with the factor in samples of this tissue

Co-expressed genes (300):
SCAF1, ZNF865, RAB11B, BTBD2, MAP1S, PTPN23, FBRSL1, MED25, ZMIZ2, ARHGDIA, NR1H2, CSNK1G2, RAVER1, MBD6, ZYX, AC005077.14, FKBP8, FURIN, NR2F6, ZBTB7B, ZNF628, VPS37C, KLF16, RNF44, MINK1,
SH2B2, ZNF787, BICRA, SORBS3, FBRS, PTBP1, PIP5K1C, HSPB1, U2AF2, ATN1, SAMD1, PPP6R1, ZNF579, SEPTIN9, PCGF2, PPDPF, RNF126, PRRC2A, DVL3, CDR2L, RAB11FIP5, STRN4, BCL9L, SF3A2, GNA11,
TSC22D4, ZNRF2P1, MEF2D, SNRNP70, CARM1, SAMD4B, GRIN2D, A4GALT, ZNF358, CPTP, ZNF768, GIT1, DOT1L, MAP3K10, RAB40C, CDC42EP1, KLC2, R3HDM4, MBOAT7, EPS8L2, AC112497.1, PLPPR2, RIPOR1, PPAN-P2RY11, ELF4,
RAB35, RARA, FLOT2, TMUB1, SH3GL1, SOX18, SETD1A, SHISA5, CTDNEP1, FSCN1, TESK1, PAK4, TCF3, CHERP, CAMSAP3, RRAS, USF2, MAP2K7, NCOR2, WBP2, ZNF282, MIF, RBM38, SHKBP1, PFN1,
DMTN, AP2A1, BAG6, NHSL3, PFKL, AGAP3, DNAAF5, KHSRP, CCDC102A, CSK, HSPBP1, LRP5, ZNF653, ABCD1, ATXN2L, PRKCSH, BOK, ZNF385A, NACC1, ANKS1A, TEAD4, YIPF2, IMPDH1, ANO8, CTU1,
DDX54, REXO1, ZNF784, ORAI1, B4GALT2, SCAMP2, SAP25, RP11-5A19.5, GIPC1, GNB2, CRTC2, RNPEPL1, CDC34, CNOT3, SLC2A4RG, GDI1, PEMT, TWF2, NUP62, CCDC124, PTOV1, MAZ, CYBA, AMH, OGFR,
SACK1H, FBXL14, MSLNL, ZNF524, TTLL12, IQSEC2, INO80E, PRR14, TMEM109, KMT2B, MTSS2, MOB2, MTA1, SPATC1L, GZMM, CIC, ELK1, WIZ, ARF1, ZBTB7A, FBXL19, DRD4, RPL18, ARRDC2, SGTA,
EMD, LYPD3, TRADD, TRIP10, TNK2, HPCAL1, EEIG1, DDA1, SAMD10, PDLIM7, PGAP6, RHBDF1, SOX12, GMEB2, SIN3B, GORASP1, OTX1, ZIC2, BBLN, PLEKHN1, PEX14, JUP, MEF2B, ATP6V0C, GTPBP6,
KEAP1, RARG, TMEM259, NR1D1, DVL1, LY6E, MKNK2, ADAMTSL5, PRKD2, WNT7B, ARL8A, CAPNS1, COPE, DOHH, TAF6, RAI1, RNF187, PCBP4, RBM42, CLTB, GAL3ST2, CYB5R3, PNPLA2, NUCB1, PPP1R13L,
RP13-128O4.3, LTBP4, RAB5C, MCRIP2P1, ZNF777, ALG12, POMGNT2, JOSD2, CDC42EP4, RNF208, AKT1S1, UPF1, REPIN1, TLE5, PLD3, NCLN, PLD2, TMEM132A, CEP170B, CCDC86, TAB1, NHERF1, SMARCA4, AGPAT2, RTL8A,
SRCAP, C1QL1, UBE2O, ANKRD52, ZNF296, GPC1, H1-10, UNC93B1, PKN1, MEN1, PIAS4, UBQLN4, STX1A, CC2D1A, NOC4L, SPINDOC, NLRX1, SCAND1, EHMT2, B4GALT3, LASP1, RP11-460E7.8, MGAT4B, NFKBIL1, POLR2E,
KRTAP5-1, RP11-80H5.5, PIK3R2, PYCR1, FBXL16, CCDC61, TICAM1, SIX2, NPRL3, NFIC, RASA3, MRPL4, HCFC1, ANXA11, PWWP2B, HMGA1, NIBAN2, MLF2, LHPP, SCYL1, ERF, DCAF15, RIN1, MPG, SIX5

Transcription factor: PRR12 (proline rich 12)
